GO term: cellular response to vitamin D
Species: Gallus gallus
Database: Gene Ontology annotations
Description: Any process that results in a change in state or activity of a cell (in terms of movement, secretion, enzyme production, gene expression, etc.) as a result of a vitamin D stimulus.
Identifier: GO:0071305
Synonyms: cellular response to calciferol
Parent terms: is a response to vitamin D; is a cellular response to vitamin; is a cellular response to lipid; is a cellular response to oxygen-containing compound
Child terms with annotated genes: vitamin D receptor signaling pathway (3)
Aspect: biological process
Evidence codes: IEA electronic annotation

Genes annotated directly (2):
- FES (FES proto-oncogene, tyrosine kinase): involved in, IEA
- SFRP1 (secreted frizzled related protein 1): involved in, IEA

Further genes annotated to more specific terms (3):
- NCOA3 (nuclear receptor coactivator 3)
- PIM1 (Pim-1 proto-oncogene, serine/threonine kinase)
- VDR (vitamin D (1,25- dihydroxyvitamin D3) receptor)
